Organism: Homo sapiens
Source: Enrichr library MAGMA Drugs and Diseases
Set type: genes mapped to variants associated with a trait
Resource: https://github.com/nybell/drugsets/tree/main/DATA/GENESETS

Genes (26):
- NUDT15 (nudix hydrolase 15)
- CYP2C9 (cytochrome P450 family 2 subfamily C member 9)
- CYP2D6 (cytochrome P450 family 2 subfamily D member 6 (gene/pseudogene))
- TYMS (thymidylate synthetase)
- ATAD5 (ATPase family AAA domain containing 5)
- TSHB (thyroid stimulating hormone subunit beta)
- AOX1 (aldehyde oxidase 1)
- CYP3A4 (cytochrome P450 family 3 subfamily A member 4)
- DDRGK1 (DDRGK domain containing 1)
- HPRT1 (hypoxanthine phosphoribosyltransferase 1)
- CYP1A2 (cytochrome P450 family 1 subfamily A member 2)
- HBB (hemoglobin subunit beta)
- ABCC4 (ATP binding cassette subfamily C member 4 (PEL blood group))
- FTO (FTO alpha-ketoglutarate dependent dioxygenase)
- HLA-DQA1 (major histocompatibility complex, class II, DQ alpha 1)
- GSTM1 (glutathione S-transferase mu 1)
- CYP2C19 (cytochrome P450 family 2 subfamily C member 19)
- ITPA (inosine triphosphatase)
- TPMT (thiopurine S-methyltransferase)
- NFE2L2 (NFE2 like bZIP transcription factor 2)
- HLA-DRB1 (major histocompatibility complex, class II, DR beta 1)
- PTH (parathyroid hormone)
- PPAT (phosphoribosyl pyrophosphate amidotransferase)
- TP53 (tumor protein p53)
- IDH1 (isocitrate dehydrogenase (NADP(+)) 1)
- IMPDH1 (inosine monophosphate dehydrogenase 1)

Gene list: Renal Homotransplantation
